# PIM2 (Pim-2 proto-oncogene, serine/threonine kinase)

Organism: Homo sapiens
Source: KEA3, GTEx.coexp library
Content: genes co-expressed with the kinase across GTEx samples

Co-expressed genes (300):
CYTH1, OAS2, IRF5, WIPF1, LINC01781, TRIM22, UNC93B1, PLEK, FAM30A, CD40, FCRL5, FGD2, PRAMENP, HLA-DOB, LTA, HLA-DMB, MIR5195, ENTPD1, PTPN6, RAC2, SIDT1, CSTF3-DT, INPP5D, RUBCNL, TNFRSF13C,
GNGT2, HLA-DPB2, TLR10, CR2, SLFN12L, NFKB2, CD38, MIR3142HG, APOBEC3G, SAILR, IGLL5, MCM5, DRAM2, FCER2, PSME1, CD53, LYN, ADGRG5, ARHGAP30, HSH2D, EPSTI1, LINC00158, GPR174, DUSP2, LINC01480,
MYBL2, LAT2, ZC3H12D, SP110, LINC01215, IL21R, CD19, LINC00926, BTN2A2, ITGAL, PDE6G, PARVG, CORO1A, PAX5, TMPO, IL23R, LINC01675, IL27RA, TAP1, CD79B, ATAD5, STAP1, SLAMF7, OAS1, TRAF3IP3,
MICB, PTPN22, LINC02384, IL12RB1, KCNA3, CEPT1, CCR7, TLR7, APOBEC3F, LILRB1, DOCK2, RUNX3, MYO1G, LPXN, HVCN1, STK10, AKNA, EDEM1, TTC24, TMC8, GPR15, NFKBIE, ZBP1, RUFY4, IL2RA,
FCRLA, NUP210, TNFRSF17, TNF, RUMY2, SH3KBP1, PIK3AP1, ARID3A, RASAL3, IRF7, TXNDC5, CERKL, RFX5, TASL, GVINP1, POU2AF1, PTPN7, BTK, LCK, CCR6, KLHL6, MAP4K1, TNFRSF8, CORO7, TBC1D10C,
CLECL1, SP140, CD84, UBE2J1, FCMR, IFIH1, LINC00426, STK4, LIMD2, NLRC5, ABI3, IL2RG, MFNG, LY75, TIFA, SPIB, PDCD1, EBI3, LAX1, HLA-F, MIXL1, CDC42SE2, NLRC3, MOB3A, SLAMF6,
GRAP, APOBEC3D, BLK, CD37, MCM2, SASH3, WNT10A, IL2RB, HLA-DQB1, PIK3CD, VHL, SPN, MEF2B, IRAG2, LTB, NCKAP1L, APOBEC3C, CSK, NAPSB, BIRC3, ACAP1, IFNG-AS1, CD180, CCDC88C, RNASET2,
BCAS4, CD74, CD22, GPR55, EED, IL10RA, BAX, P2RY8, TYK2, RHOH, HLA-DRA, PSMB8, LY86, HLA-DOA, CXCR3, CD69, POU2F2, BLNK, CIITA, MCOLN2, DOCK8, TNFAIP8, ARHGEF1, SAMD9L, PTPRCAP,
PLCG2, SIT1, CLEC2D, HMGB2, PIF1, NIN, TRAF1, CD52, MAN2B1, XXYLT1-AS2, HCP5, GRK2, BATF, RINL, CENPM, CARD11, TNFRSF13B, RUMY4, PNOC, ANKRD44, ISG20, LY9, CD27, SKAP1, TNFSF9,
ITGB7, ARHGAP4, EML2-AS1, HLA-DQA1, IRF8, NIBAN3, LINC02539, TSPAN33, SLAMF1, CALHM6, SCARNA9, POLD1, SCIMP, PSME2, IRF4, MZB1, MOB1A, ABRACL, ADAR, IKZF1, CXCR5, TMSB4X, DENND2D, P2RY10, CD70,
BFSP2, LINC00996, CLEC17A, APOBEC3H, PATL2, SEMA7A, ZNF267, HLA-DPA1, MS4A1, MAP4K2, SEPTIN6, HLA-DPB1, IKZF3, WDFY4, SYK, TCL1A, CD86, PARP15, IFNAR2, AIM2, EAF2, LINC01684, FERMT3, MIR155HG, TMEM131L,
CD226, PSMB9, SLFN13, GPR132, PSMB10, CD80, GRB2, CD48, CYTIP, IL24, GFI1, BORA, VOPP1, TMC6, UCP2, BTLA, ITGA4, TSPOAP1-AS1, NRROS, CD79A, DENND1C, CNR2, LMNB1, TMEM156, BTN3A2
